liver carcinoma
Mus musculus, Alliance of Genome Resources disease annotations

A liver cancer that has material basis in epithelial cells.

Identifier: DOID:686
Parent terms: is a carcinoma; is a liver cancer
Child terms with annotated genes: hepatocellular carcinoma (529)
Further genes annotated only to more specific terms: 525
Evidence codes: IEA electronic annotation

Associated genes (6):
- Il10 (interleukin 10): implicated via orthology, IEA based on IL10 (Hsa)
- Hras (Hras proto-oncogene, GTPase): implicated via orthology, IEA based on Hras (Rno)
- Hmbs (hydroxymethylbilane synthase): marker via orthology, IEA based on Hmbs (Rno)
- Nras (Nras proto-oncogene, GTPase): marker via orthology, IEA based on NRAS (Hsa)
- Pdcd10 (programmed cell death 10): marker via orthology, IEA based on PDCD10 (Hsa)
- Atp7b (ATPase, copper transporting, beta polypeptide): implicated via orthology, IEA based on Atp7b (Rno)
